Gene list: IRF4_GM12878_hg19_1
Species: Homo sapiens
Database: Harmonizome dataset ENCODE Transcription Factor Binding Site Profiles
Set type: transcription factor binding site profile
Association: gene-transcription factor binding site profile associations by binding of transcription factor near transcription start site of gene in cell line
Measurement: transcription factor DNA-binding by ChIP-seq

Genes (2161):
CCZ1B, LIAS, CKS2, LRRC34, GTF2H1, MSH2, CHMP1B, MIR1204, SLC71A3P, DIPK1A, MAP4, NDUFC2, APOBEC3G, BAIAP2L1, HSD17B7, MRPL54, HACL1, FOXO3, C16orf54, C5orf24, FAM86HP, GUSBP4, FAM86C1P, ANKHD1, EPRS1,
MIPEP, CBLL1, BPTF, BOLA1, ENY2, NEDD8-MDP1, H2BC4, HNRNPA1, FOXD4L5, HSP90AB1, AP4M1, DGKA, GTPBP2, GOLIM4, DNAAF19, CORIN, CD27, ACTA2, FCHSD2, BLM, GLIPR1L2, EIF2S1, MRPS24, JUNB, DPP4,
GALNT4, CCDC74A, PRDM10-DT, VMA22, GTF2F1, NDUFAF3, MIR3175, CPSF3, CEP120, MRPL39, SLC71A2, GEMIN5, CCT4, CYP20A1, MYRF-AS1, CHMP4A, FBXL19, INTS4P1, MIR941-1, B2M, DCAF7, CEP290, NDUFA11, CRADD, ANG,
HNRNPD, NPIPB3, DCP1B, TAMALIN, CDK5RAP1, KDM4C, KHK, ARHGEF12, HSPA4L, NFATC2IP, MIR3675, DUS2, DCLRE1A, ADAM8, LOC100131564, DDR2, MRPL42, MKRN2, NR1H2, MINK1, CRACR2A, DDX17, H2AC12, DSTYK, FNDC3B,
NPRL2, BCOR, COPG1, CCL3L1, D2HGDH, MIR1538, ANKS1A, CCDC88C, FDPS, HNF1B, H2AC13, MLF2, KLHDC9, MIR30E, EOLA2, MIR4526, LOC100507373, RUMY4, CASTOR2, ABCB4, AFG1L, ELL3, BANF1, BLOC1S5, H4C8,
ELOF1, CBX5, LOC100132077, EEF2K, ISCU, LOC283710, COQ10A, FOXD2, ARPC3, CSH1, LRSAM1, GTF2IP1, COQ4, DIPK2A, LNPEP, FGF7P3, C1orf74, DNAJC25, LIN37, MLLT11, LOC643770, FSIP2, B3GALNT2, BLK, ATP5MC2,
MCM3, HSD17B11, BCL2L1, BCL2, GCNT1, HSDL2, ACOT1, B3GNT1, EPSTI1, WASHC2C, CPNE8, MYH9, APOBEC3B, EBF1, NFAT5, LOC100132352, ABCC1, OSGEP, CWC25, ODAD3, LOC100132741, ALDH6A1, ERAP1, LAP3, EIF5B,
OTULIN, MBOAT7, DHTKD1, C5orf22, FOXD4L6, LOC100132891, KSR1, LOC100289511, ELMOD3, MIR3613, MRPL58, MDC1, LOC153684, MBLAC2, MED18, NRDC, AAR2, ABI3, GDPD3, HNRNPA0, NUDCD1, NDUFB5, REX1BD, BORCS8, WASHC5,
ARID3B, GPN3, OR2T35, CENPS-CORT, FAAP24, NUP42, CCT6A, ARF6, SLC60A2, GUSBP9, MUC1, MIR941-4, IER3, DDX3X, MIR3661, MGLL, CCDC77, FAM135A, OR2T2, FEM1A, LOC100630918, PABIR1, NSA2, MIR4453HG, NDUFS3,
DDX28, LOC613037, ANXA2, FGF2, ATAD1, HOXA1, C5orf15, KDM4A, LRIF1, NME2, IRGQ, ARID2, C2orf78, ERCC6, FIZ1, CEP164, IVNS1ABP, LAMP3, HIGD2A, MIR941-2, TSLIG3B, HAX1, MIR4513, DCAF6, LRRC57,
GPR15LG, NGRN, NDUFB9, CASTOR3P, NSFL1C, ATP5PF, H3C3, DUSP12, AKAP13, MMACHC, LY75-CD302, MRPS17, H3C10, C19orf25, VPS26C, ATG16L2, GADD45GIP1, GABPB1-IT1, CHMP3, ZNG1A, MPLKIP, HAUS6, ITFG2, MTFR2, HNRNPUL2-BSCL2,
DCLRE1C, CRY2, AKR1B15, ADCK1, LOC220729, LTAP1, C15orf40, C9orf85, KDM1A, CDK11A, NUP153, MTERF1, MIR4727, CSH2, NOP2, AP2B1, DUX4L4, LOC100129083, CKMT1B, LOC441242, LCMT2, EML2, LAS1L, FAM114A2, BDP1,
MRPS22, ADPRS, DTX3L, MIR3202-2, EBI3, ELP2, CDS2, HAGH, LOC100289361, CCDC191, MTRNR2L6, MST1, KIF3B, CEACAM3, LAPTM4A, ANKRD33B, GOLGB1, HAUS2, RUMY2, DYNC1I2, ACTB, CD79A, SLIRP-OT1, KCTD19, MIR4645,
GRK6, DGUOK, CLPB, DYRK3, MTHFSD, BCCIP, RUMY1, HNRNPA1L2, FAM234A, HLA-DRB5, EARS2, LARS1, EEF2KMT, EIF3E, LOC100288842, LOC100294362, NOD2, ERN1, HCLS1, KLHL12, BKGD, HSPB6, NDUFC2-KCTD14, IL7, ATL3,
ESR1, LY9, NEDD9, CTNNA1, KPNB1, DMXL2, ALDOA, GCSAM, CAP1, BBC3, CDON, LOC100132356, CYREN, ENO1, MBTD1, NFX1, ISY1, MRI1, EIF3CL, NEK8, GH1, COG3, IL21R, CA2, GOLGA3,
BTD, ERLIN2, FTSJ3, ICAM2, ARL5B, BFAR, KDELR1, KBTBD4, MED6, DGLUCY, LPXN, LOC728752, FDXACB1, VIRMA, CLEC7A, FSIP1, CDC73, IFITM2, ARSK, CDC42SE1, ERLEC1, GTF2E1, KRTCAP2, PEAK3, BLTP2,
MEIG1, CHCHD3, ECD, H2AC11, DEF6, GUSBP2, LOC145783, H3C2, CCDC83, FAM227B, DNAAF11, GPX4, GPN1, NIP7, GPHRB, MIR663A, MIR191, AEN, FCRLA, CLTC, CACYBP, MTF2, ADNP, CENPS, DCPH1,
ACCS, LAMTOR2, ORAI3, ELK3, CEP89, HERC1, JMJD4, CSTF2T, ANAPC13, NSUN5P2, HSD17B7P2, HIVEP2, EIF3C, LYPLAL1, FRG1BP, FARP2, LNX2, AAMP, GPR18, MIB2, CNPY3, NOL12, BIRC2, LRRC36, EIF2B3,
BTN2A3P, C2orf76, CASP6, CFAP298, MAF1, MIR3687-1, KLHL8, ZBED8L, DMAP1, C1RL, JMJD8, MIR3153, DCDC1, LOC645513, FERMT3, CFAP68, MRPS15, GPALPP1, GNG5, KDSR, C1orf35, GTSE1-DT, COG8, SELENOI, FANCI,
HPD, RACK1, CYBC1, NUCLEOLIN, DDX11, DCLRE1B, MON1B, MCEE, BORCS8-MEF2B, DNM1P46, OAS1, LY86, INTS2, ATP5MC3, CDCA2, LAT2, CCDC142, CUTA, IMP3, HOTAIRM1, LOC728175, MED14, COX16, NDC1, GUSB,
CIAO1, ALG10, APOBEC3C, ABCA17P, MTMR4, TSPOAP1, MIR365A, OR2T27, MAD2L1BP, NOC4L, FAM53C, C1GALT1, ACSS1, AP4B1, ARL6IP6, DFFB, MTDH, GAS5, DCP1A, MIR3180-2, CORO1A, FAM216A, CCDC134, CFAP77, ANKRD20A2P,
BLOC1S5-TXNDC5, GBF1, KIF9, BASP1, AQP7, FLJ21408, MIR3143, C2CD2, MIR92B, GADD45B, MS4A1, COA6, CCR10, EGFEM1P, GPBP1, FAM162A, BNIP1, AMMECR1L, DENND4B, NADK2, NUMB, TASL, INSC, CDC37, LOC442132,
MIR4505, HMG20A, NACC1, IFIT5, GINS3, ELF1, CEP63, LINC01465, CCDC85B, METTL8, AKT1S1, NBR1, ANGEL2, GTF3C3, CHEK2, ATP13A1, FUCA2, H2AC17, FCRL5, CENPW, MIR623, CLDN1, H1-9P, LEO1, HERC2P7,
DENND2D, ARSG, MIR4739, H2BC9, INTS9, ISY1-RAB43, ACBD5, ARL17A, MIR3648-1, CHURC1-FNTB, FCGR2B, NUDT4B, DDA1, FBXO46, ABCA7, CEP68, NOP10, MIR3180-5, H2BC26, CUL2, GTF3C5, NEDD4L, HOMER1, GLTPD2, BSDC1,
COPS4, DDX1, NUFIP1, NASP, ARF4, COMMD9, GTF3A, ATP10D, HIRA, C10orf88, ARHGEF1, MAN2C1, METTL3, C1RL-AS1, DNAAF2, CCDC59, GRAMD2B, FRAT1, ATP5F1B, CDK13, LOC100128682, FAN1, CEP350, MRPS23, CENPT,
GOLT1B, H2BC14, LOC728554, METTL21A, BAG4, LOC728613, ECE2, MIR142, CAAP1, NEURL3, BMF, MPC2, CTSS, FBXO4, JPX, MAP3K8, DHRS12, NAIP, G0S2, CYBA, ANKRD36, ATG3, GRWD1, STEEP1, AUNIP,
HSPA6, H1-2, C4orf46, MIR4519, GLRX5, CD48, MRPL48, FUBP1, BANK1, CIITA, MRPL16, FBXO16, CREBL2, DHRS4L2, ACSL5, LRPPRC, MRPS34, NDUFB6, GMNN, MOGS, EIF1AD, LILRB1, FFAR1, MIR4461, IQGAP2,
H3C1, IL4, CD37, HLA-H, MIR3202-1, CCDC86, GUSBP11, ODR4, E2F1, GP1BA, AHCYL2, ELP1, HADHA, ARMC7, ARL1, NUDT17, FAM86B2, COL8A2, BHLHE40, ANKRD20A5P, AFF3, TMEM267, SHLD2, LSR, HSPA9,
EVL, CPQ, MARCHF7, H2AB1, CHURC1, SMIM26, NBN, LINC00339, ECHDC2, LOC100130451, COL9A2, MIR3689D1, H3C7, CFAP410, MYO16, KIAA1191, NOMO3, EGLN2, CFL1P1, CD5, HPS5, H2BC20P, H2AC16, MUC17, EME2,
DUSP2, ABCB7, FAM66D, LOC100288069, PEX39, APOBEC3F, ORC5, NLRX1, FAHD1, NRSN2, CALM1, ARSB, CPOX, APH1A, GSTCD, VCF2, GTF2H2C, CUEDC2, LOC440600, MIR3689F, ASXL1, BCRP3, H3C4, ELMOD2, MAPK1,
CYB5R2, HEXIM2, GABPB1, LAMC1, NME7, ABRACL, AP5S1, MYLK-AS1, MPPE1, LONP2, COX6A1, NCF1C, GNB2, MEIS2, EXOC5, ELP3, DDX27, ARL6IP1, DDX51, HECTD1, B3GAT3, ATN1, MLEC, GOLGA6L1, ABHD13,
LOC100128164, ABHD17B, CUEDC1, ITGB7, FBXL9P, FCGR2C, DAPP1, C9orf72, MICAL1, MANBAL, ANXA2R, LZTS2, LINC01547, CLIP2, ECPAS, ATF5, KLHL18, OXSM, CKMT1A, AQP3, ACTR3, CSF3, MZF1, FAM90A25P, LOC284837,
COMMD2, ABCC5, DOC2GP, GUK1, DTX2, MIR3975, CCNI, LCTL, NCF1B, ACSL1, H2AC7, LOC63930, ILF3, KIF24, H2AC25, LSM1, CCDC163, ASB2, HERC5, GTF2A2, CD93, MAP3K5, LGALS9C, FAM110A, ATG12,
CNOT1, MTHFD2, CD79B, MIR4706, DCTN6, AGBL5, NSRP1, KMT2E, CDK11B, H3C14, ASH1L, LIPT1, HEXA-AS1, AAAS, H2AB2, FAM86FP, IPCEF1, DROSHA, DDX60, DCUN1D4, CHUK, NAA50, EXD1, CA13, ABCA3,
MIR1184-1, NAMPT, GNS, LSM14A, FAM156B, HLA-E, DNAJC24, MIR1184-3, LSP1, CDK4, ANKRD13C, LY75, CAMTA2, BATF, MORC2-AS1, ARHGAP15, OR4F21, DDX20, CDC26, MIA-RAB4B, NCEH1, NUTF2, LOC642846, OR5T1, MCUB,
NOB1, NAPSB, AP1G1, MRPL13, CCDC137, ANKRD24, AMZ2, GLOD4, ARHGAP11B, MOB4, NQO2, DRG2, CCL15, CPO, NKIRAS1, GSK3B, CTDSPL2, MED11, CUL5, MYO1G, LOC100499489, CYCS, DDX11L2, ABCD2, DCAF17,
MED4, KIR3DX1, IFITM1, MFNG, MIR4530, HSH2D, ANGPTL6, NBPF9, MAT2A, CYB5B, NOTCH2, AIMP2, NIBAN3, DYNLRB1, ERC1, GBP6, NEMF, EEF1A1, AP5M1, ICAM1, GPR88, KRR1, MRPL11, HMGB1, ATG101,
NUP43, IRF2BP2, MIR1181, LOC654342, ACTG1, DDX5, CCDC146, EME1, CPPED1, GTF2H2C_2, ATXN1L, CEP44, ELP6, MYB, NOP58, CCT8, LTN1, NPAT, LYSMD1, LGI4, MRTO4, CCL3L3, MIMS1, ATP5ME, LOC100506207,
GNGT2, HACL2, LIN52, HADHB, GABPB2, BRIX1, EIF2AK3, GPKOW, LIG4, FAHD2A, MIR3945, MTRNR2L8, NRBF2, C9orf43, MSC, FUS, ESF1, DHX33, CAT, DAPK3, CEP104, MPZL3, AOPEP, NDUFAF1, CASP3,
GIPR, NMNAT1, IQUB, ANKRD18A, LOC100128573, CCDC6, FOXA3, HERC6, ALKBH2, CTC1, MITD1, GSK3A, GALNT3, C2CD3, FLJ36000, LRRC37A3, COQ7, LOC100130992, CFLAR, APBA3, CLTB, CASC3, ILF2, KLLN, FAM149B1,
HTRA2, ALG10B, CD1D, MRPL20, ITPKC, EPB41L4A-AS1, COPB2, DNPEP, DCTN4, IL2RG, BOD1L1, LINGO1, GMEB2, RIMOC1, GALC, OTUD4, H3C13, NADK, GSR, AQP7P1, CAB39L, ARB2BP, GHITM, HCST, ACSM3,
APOC4-APOC2, GID4, CUL4A, NGLY1, MZB1, CYB561D2, LGALS9, INO80C, BIRC6, ANKRD13A, HSPE1-MOB4, CYP2R1, MAP1LC3B2, IL10RA, GOLGA5, CD38, APOBEC3D, NFKBIB, ENDOG, DNM1P41, CLK1, NSMCE2, C2orf42, GTF2IRD2B, H2AC20,
CCR9, CES1, MDH2, EMP3, GPR108, INO80B-WBP1, MCOLN2, KAT2B, DAD1, NRXN3, MTRNR2L1, JAG1, MALAT1, MIR3689D2, CAPS2, MCCC1, DCAF11, CFL1, IL3RA, GORASP2, MIR589, CD200R1, C19orf48P, FAM86DP, CD2BP2,
MIR155HG, C1R, CCDC121, BTRC, ENTPD3-AS1, KANSL3, DNASE2, F8A1, ECSIT, MST1P2, NBPF11, MIR425, MRPS5, HNRNPUL2, MCM7, LOC100133091, CT45A2, DSCR9, IBA57, ALKBH8, EFTUD2, HSPA13, GMPR2, FIBP, ZNG1B,
NUP214, CD86, ERCC6L2, EMC1, MCOLN1, GATB, NOSIP, CCDC174, CCZ1, IFI44, HM13, GTSE1, H4C2, HNRNPK, FAM76B, CASP8, IRF9, CARD19, DCP2, GAPDH, KCNE1, LOC100506801, MAGOHB, ARIH2OS, NFKBIL1,
IGFBP4, LOC100287944, CYP4F24P, DXO, DNM2, ANKRD13D, MRGBP, MIR4258, JOSD1, H2BC18, DPM1, EPHA6, HPSE2, DHX8, WASHC2A, NDUFS7, GTPBP3, EXOSC8, MINDY3, METTL2A, NME3, FOXJ3, LSG1, AHCYL1, EIF2B4,
OR4F16, N4BP2L2, DUSP22, DNAJC16, GIN1, CIMAP1B, EMC3, CDKAL1, MIR4516, CCNC, DOCK10, NEUROG3, IFNGR1, BPHL, LTA4H, NFKB1, NSL1, MRPL30, NCOA7, CLASP1, GTF2H2, IL12A, ERCC6L2-AS1, ARHGAP1, BACC1,
LUC7L2, HELB, HS6ST1, FAM241A, MRPL55, NSMCE3, ATP6V1A, NEAT1, FAH, LOC284648, EWSR1, MAP3K1, LZTFL1, INTS5, NPAS4, CLNS1A, DPY30, NFE2L2, CYB5R4, MAP1LC3B, MIR4434, ACYP2, BBS4, MIR1914, FBXL19-AS1,
FAM86B1, LOC728743, IRF7, CENATAC, COA1, FAM111B, KIF13A, NOMO2, MRM1, GADD45A, GABPA, C1D, LOC100506990, MRPS28, MRPS31, MIS18BP1, HACD4, KDM2A, ALKBH3, BCKDK, LAX1, CEP57, LINC00324, LOC652276, ATAD2B,
HSCB, ISG20L2, ITGB8, MTRNR2L3, BOLA2B, IL12RB1, NCBP2, DBI, CNEP1R1, NBPF15, HMBOX1, ANKRD31, NEIL2, MIR1184-2, ZNG1F, BAZ1A, F8A2, LOC100289561, COPS7B, KMT2C, MAIP1, EBAG9, DDX18, ASAP1, GOLGA8IP,
ARHGAP39, COQ8B, EIF4E2, LOC100507600, CCDC90B, CLEC17A, EIF4E, MTTP, CDK16, FSD1L, OPA1, NUDT2, EFR3A, H4C16, BTF3L4, FOXD4L1, CHEK1, NVL, KCNQ5, DUSP5, H2AB3, LINC00526, HSP90B1, AKR1A1, NFE2L1,
MTRF1, FRG1, OR4F3, ANKRD11, ADORA2A, HSBP1L1, LOC100507346, LOC286059, ISG20, MTOR, ORC2, HDAC2, BIRC3, FSTL3, CD74, NOP16, HMGN4, FGD2, GOSR2, MAPDA, NPEPPS, CCL4, GSTA4, EEF1AKMT3, AKIRIN2,
DNAJA3, LOC339807, MSTO1, LOC100507250, KLHL20, GRAPL, EFCAB7, GUSBP3, MIR3652, GTF2H3, ADGRE5, IDS, MRPL21, H2BC3, EGR1, MATCAP1, ECHDC1, NR3C1, DAPK2, MAK, APOL2, KIAA0586, ACOX3, HSPA4, ENDOV,
EIF2A, ALCAM, MRPL45P2, CMTR1, OR4F29, NUS1, CYB5D1, LRP6, H2BC10, AQR, MAGOH, MX2, BCL2L2, ITGB3BP, CD14, NHLRC3, LDAH, MIR3689C, CARD8-AS1, NDUFA9, H2BC5, CAMK2D, ITGA4, CDV3, ORMDL2,
H4C1, HSPE1, FGF7P6, DDX11L10, HERC2P2, FBXO5, LINC00304, AAMDC, INO80, CFAP119, CAPN10, AMT, INTS12, ANKRD20A11P, ITPK1-AS1, NCF1, MIR3662, MIR4651, GART, ELMO1, CDCA5, LOC100499194, MIR3180-3, MRPL27, MNAT1,
ACVR2A, CLEC2D, NHLRC2, SPMIP4, ELK4, GAPVD1, OGFOD2, NOL8, LGALS9B, LARP7, MGAT5, MIR638, CDKL3, NSUN5P1, HBP1, MOCS3, CHST12, FBXW2, LACTB2, CHCHD2, ATR, CALM3, MIR663B, ATP7A, NDUFB3,
GINM1, IFIH1, CPAP, FHIP1A, LRR1, CCDC157, MRPL45, BCL2A1, MARCKS, EIF2S3, HNRNPA1P10, CFAP20, CLTA, H2AC14, NOP14-AS1, DPP9, GNA13, MIR3184, LINC00240, AFTPH, LOC643339, NAA20, KLF12, MDM2, CYP4V2,
CNIH4, GNG2, GBA1, MIR4322, GPRC5B, ASB3, EEA1, BARD1, KIF22, HNRNPUL1, CCDC102A, H3C15, MRPL57, HSPA1L, EXD2, LOC100190986, MDH1, ARHGAP31, LANCL2, ARHGEF35, OCIAD1, MAPKBP1, KDM8, MIR3180-1, INO80B,
BOLA2, MAN1A1, SELENOH, CCL3, MDN1, ANKRD20A4P, ALOXE3, BROX, DPP8, CENPQ, LSM10, MAN2B1, GATAD2A, H4C11, ANKRD20A1, LINC01590, HBS1L, MFN1, IL23R, DENND4A, DNAJB12, NFYC, NUP155, BPGM, AAGAB,
FBXO34, C11orf71, ANKRD20A3P, NHP2, H2BC17, HSPD1, IQCH, ARIH2, MIR1324, NUP62, GLB1L, DUSP10, LOC642361, SIRAL2, LOC202181, ITGB1BP1, CFAP61, MAPK14, EPC2, CCL4L2, ACAD9, DIXDC1, MYC, NUP205, DDX23,
ERCC5, H2BC15, OAS2, DDX12P, NEUROG2, ACBD3, FTO, FAS, MIR3689A, NDFIP1, NME1-NME2, MMUT, EXO1, MIR423, IL2RB, NDUFA5, BLVRA, NSUN4, AP1S3, KDM3A, AP3S1, C2CD5, CRKL, NOLC1, MIR4493,
TRMO, CTDSP1, ADAT1, MTMR14, MIR766, CARF, AICDA, LOC100093631, H2AC21, MSTO2P, DHRS13, IFIT1, DDIT4, MIR4638, MRPS18C, MACC1, DNTTIP2, FAM27B, MIR339, LOC91450, ORC4, ATF4, LCK, MIR1915, EFL1,
GPR55, CANX, NUFIP2, MIR3913-1, GARS1, CWC27, GOSR1, LOC285074, LOC100506083, MIR4462, NR1H3, TMEM277P, QTMAN, MIR4269, CLCN3, BLZF1, LIME1, EAPP, NDUFA10, CTNNB1, H4C15, MT2A, MIRLET7I, AURKAIP1, AGER,
H4C3, H2BP1, BRCA2, MSRB1, EVC, IRF5, DHX58, DCTD, NEDD8, HACD2, CHD1L, POFUT3, AUP1, MORC3, H2AC19, FABP5P3, DALRD3, AP1G2, LMBRD1, NICN1, ARL3, KAT5, LOC648987, ANKHD1-EIF4EBP3, FAM133B,
MTIF2, H2AZ1, HTR5A, MS4A6A, ANKRD36B, FLT3LG, FAM86C2P, LOC642236, ADGRL1, NOTCH2NLA, HEXIM1, ALG13, FRA10AC1, B3GNT7, FBXO8, LOC286367, DVL2, HERPUD1, ADARB2, PCOTH, MEOX1, CEP95, DUSP16, LOC100506844, LINC02716,
FAM201A, GEMIN4, KNTC1, NAPA, CSKMT, GGTLC2, IPPK, ANAPC2, MED20, HILPDA, BEND6, MIR1915HG, BTN2A1, LIMD1, OAS3, DDTL, CHTOP, GET4, HNRNPH3, ATXN2L, MRPL17, NUP107, ATP6V1D, NFKBIZ, LOC286359,
ANO8, DR1, NUDT9, MMAB, NCF2, CD164, MAN2A2, IL6ST, LGALS17A, BRF2, LINC00494, FAM90A1, AARS2, MEF2A, DNAH7, CCR5, MARCHF8, NUP35, BABAM2, EDC4, BRK1, EIF5A, GGNBP2, FOXK2, CCL22,
HOMEZ, LOC100131347, H1-4, MIR941-3, MGME1, ARHGAP30, GGT3P, H2BC21, ARRDC3, FLJ43681, MVK, AXDND1, APOC4, AASDH, LOC400958, LOC100289495, RHEX, ATP6V0A1, CALM2, JAK2, NFKBIE, H4C12, H2BC11, IRF2, FZR1,
DLAT, MOB3A, RAB5IF, GATC, ARHGEF5, ATP12A, LAMTOR5, LRRC59, LINC00426, DLST, LOC645166, CCDC124, DTX4, DNASE1L3, CRLF2, BMS1P4, GHDC, AIM2, IPO4, ASF1B, MEGF8, MIR4442, ATP1B3, MIR3913-2, ANP32E,
GFM2, FOXD4L3, NUBPL, F8A3, DNAJB4, NUF2, BUB1, DNAJC25-GNG10, ELL2, MIR647, CENPN, EFHC1, BASP1-AS1, NUCKS1, ADAM28, PUDP, LOC644656, ACBD6, CCT3, GUSBP1, ANKRD53, CEACAM1, DOK2, OASL, CXXC1,
BMS1, LOC154761, DNAJC11, IFI6, CD22, CLN5, MTBP, METTL2B, EMC7, CCDC144BP, MTMR6, CINP, BCLAF1, BANP, ATF6, MIR3689B, GALK2, GRAP, GLIPR1L1, MROH1, ANKMY1, ADSL, H2AC15, COPS2, LOC439994,
YJU2, FOXN2, DISC1, H2BC6, AKAP8L, NSMCE1, FBXW7, MIR3660, CNDP2, MRPL47, HCG11, H2BC12, GBE1, MIR4485, KCTD5, LOC100505912, ATL2, CHCHD4, NOMO1, ADAT2, ABT1, RIPOR2, KIF18B, CIMAP1D, EIF4G2,
NBPF10, NUP54, ALKBH5, FAM27C, ETFDH, INTS4P2, LASP1, NAA38, ITGAL, EIF3I, CALCOCO2, ATM, CD55, CD28, MS4A7, ADGRF3, DDX55, H2AC4, HSD17B14, NUDT15, MRPL53, ADPRM, EPB41L4A, EIF2B1, FAHD2B,
KDM5C, ERI1, MFAP3, ORC3, GCA, MED29, CASP9, NOCT, KIF1B, IFT38, BYSL, MIR4738, LOC100507564, DDX50, CD300A, ZNG1E, FARSA, ESYT1, KIF2A, ZNG1C, NIF3L1, LRRC43, KIF23, LOC256880, MYCBP2,
LRRK2, MYG1, FKBP15, KLKP1, MIR128-1, AP4E1, MEPCE, MBTPS2, ANKRD13C-DT, MIR4734, LOC283194, CENPU, NUP210, ARHGAP11A, CORO1C, GSTP1, HERC2, COASY, H2AC18, DNAAF4-CCPG1, MRPL38, CCDC144CP, MRPL40, DCTN5, FLJ42627,
GUCD1, MBD5, GRN, AK2, FCER2, ABCA12, CT45A3, CIAO2A, BAX, LNP1, MGAT1, EHD4, FOXH1, IFT46, CXCR3, HSPA5, MRPL22, LOC100133920, BET1, JDP2, CYP4F11, CCR1, NCF4, DDX19A, DBIL5P,
NPHP1, METTL26, BLNK, ADAT3, GLYCTK, CFP, GOLM2, MSL2, MIR4449, EFHD2, MIR4767, KBTBD7, KIAA1586, ADPGK, MTRNR2L2, KLHL6, GPATCH8, CLDN12, MIR548Z, JUN, FAM66B, CCDC144A, DAP3, NFKBIA, CD53,
NUB1, CMC2, FEM1B, EXOC3L4, BAK1, CSNK1A1, MTERF4, H3C8, CYTOR, CSTPP1, CR1, BCAT1, INTS3, EIF3G, DARS1, FOXD4L4, CD68, H2AZ2, INTS10, GRPEL2, ALG5, MARCHF5, CMSS1, ABITRAM, LOC100630923,
CLINT1, BAZ2A, LINC01011, DANCR, CDK19, LMO2, ANAPC5, BCL2L2-PABPN1, KBTBD6, LOC100240735, CMPK2, HELQ, NSMCE4A, MAD2L1, DENND3, LINC00235, IL27, NAT10, MAZ, ARMC8, H4C14, METTL1, STN1, MED15, DPY19L4,
EXOC8, C11orf65, IGHMBP2, DTWD1, LZIC, MIR4521, ADAMTSL2, FBXO31, ATF3, FLJ30679, CLASRP, H2BC7, GUF1, CTNNAL1, EIF1B, HEXA, GTPBP1, FMC1, GLUD1, ERP29, HINT3, AP1S2, KDM5A, CCT7, IFFO1,
LOC100130987, MIR3180-4, TIMM29, MED22, ARMC5, DEDD2, ADD1, MIR4453, ASAH2B, CCL4L1, MEMO1, ARMC1, MGRN1, BTG2, DOP1A, MTMR9, NAGK, HYCC2, CNOT2, FAM185A, COMMD10, ACD, COX7A2, ASPHD2, MED23,
EED, CCDC107, DNAJC15, C12orf57, FDXR, GBP4, ATP6V1G2, NCR2, ARHGAP21, GTF2H2B, GEM, ARPC5L, MIR4278, ACP2, CARD8, LETMD1, F11R, NME1, METTL25, MIR3689E, ANAPC1, CCT2, NOL10, ARID1A, EIF3F,
FYCO1, NCOR1, EHBP1L1, DEK, CPEB3, EIF4ENIF1, DNAJC2, CDK12, OGT, NSUN5, HIGD2B, IGFLR1, GPHRA, ISG15, GPR137C, NDUFAF5, SNHG29, ALG3, TMEM131L, ANKRD20A8P, CKS1B, CCAR2, EMC4, C19orf53, GTF2IRD2,
NOP53, MRPS30, DDX39B, MRPS12, EPCIP-AS1, ADGRG5, CYSTM1, ATAD2, EMG1, CZIB, SLX9, NKTR, NDFIP2, VPS35L, ATPAF2, INKA2, CEP135, CLCN2, MIR4687, BMS1P1, CENPP, HERC2P3, IMP4, CRYZ, LOC100288778,
CFAP418, H2AC6, LOC389906, LPCAT4, CELSR3, DET1, AQP7P3, SLC75A1, H2BC13, DSN1, GNL3, MIR4697, CHP1, LOC100289230, MIX23, KNL1, CCDC51, AP3S2, DCUN1D5, LINC00115, FBXO22, KHDC4, LINC00273, FAM86EP, ATP1A1-AS1,
DCAF8, IFT57, CAMKMT, CPSF4, GPHN, CCDC71L, FAM184A, MIR196A1, NUDT4, IL4I1, IFITM3, CCNL1, CTRB1, MIR548C, CEP19, AIDA, MIR3176, CCR7, C17orf75, ZNF875, CT45A5, H3-3B, APEX1, AZI2, KCTD9,
DIS3, MRPL44, FAM66C, ENO1-AS1, MTRNR2L10, MPHOSPH10, CTSZ, ERH, CCT6B, OXLD1, HIVEP1
